microRNA: mmu-let-7d-5p (part 1 of 3)
Species: Mus musculus
Database: DIANA-TarBase v9

Targets supported by HITS-CLIP (7516):
Tnfaip8, Mboat1, Spop, Etnk1, Arfgef3, Col1a2, Bcl2a1d, Marf1, H2ax, Mrpl40, Slf1, Arf3, Plec, Galk1, Tenm3, Elovl3, Trex1, Tbc1d8b, Prkcd, Tmem41a, Calcb, Bola1, Xirp2, Papln, Pde3b,
Nudcd3, Plpbp, Fam193b, Acss1, Ccnt1, Pcbp2, Rnf31, Leprot, Pagr1b, Arhgef26, Slc22a1, Pygb, Creb1, Micall1, Trim28, Uso1, Snx27, Sptb, Ackr5, Il7r, Agbl5, P2ry10, Mterf4, Ltb, Foxp2,
Fam193a, Bcl9l, Hsf2, Mtpn, Cacna2d1, Ube2d1, Slc37a3, Srpk1, Tmem186, Pdia3, Fntb, Cenpw, Rabepk, Nudt3, Mospd2, Cpox, Sertad1, Zfp874b, Mapkapk3, Thsd1, Ebp, Tram2, Rnf10, Tnk2, Twsg1,
Chchd4, Hdgf, Nadk, Rps19bp1, Itsn2, Dpy19l1, Paqr4, Tiam1, Mid2, Marchf6, Cul2, Mef2a, Ostm1, Gimap6, Mrpl1, Tnrc18, Pi4kb, Itga7, Jade3, Trim41, Adh4, Mfsd8, Rhog, Tns3, Alkbh4,
Ccnt2, Nrdc, C1rl, Atp7a, Ppat, Sec14l2, Fbxo10, 2310061I04Rik, Tab3, Scn1b, Cyp3a13, Ahdc1, Zfp608, Etf1, Sf3b1, S1pr2, Ppm1e, Snw1, Ggcx, Slc23a1, Ints11, Plcd1, Atp6v0a1, Trak2, Prkd3,
Scnm1, Mterf2, Zfp335, Sufu, Abcb11, Hook1, Stt3a, Zfpm1, Coro1c, Mgat5, Piezo1, Hdhd5, Nos2, Usp24, Tmem248, Mtg1, Fbxo11, Arhgef11, Papss1, Impdh1, Ak4, Cav2, Fastk, Brd8, Lmo7,
Rnf168, Ntng2, Icos, Tapbp, Cpne2, Sc5d, Eif2a, Rab1a, Egr2, Alkbh5, Polr3a, Hnrnph3, Elf1, Hivep3, Cd3e, Kbtbd2, Uri1, Gbe1, Eef1e1, Arap2, Paqr9, Ubc, Psmd11, Xpo7, Cpq,
Dact3, Pde12, Tmem87a, Rhbdf2, Ormdl1, Mast4, Dzip3, Clec2d, Klhl6, Arfgef2, Hnrnpll, Rnasek, Asnsd1, Art1, Gga2, Capza2, Steap3, Proc, Pccb, Snx9, Etnppl, Garre1, Tob2, Zfp41, Noc2l,
Itgal, Glul, Nat8f1, Pcdhgb6, Fgfrl1, Pomgnt1, Heatr1, Smg1, Glmp, Ube4a, Pogz, Zfp65, Apbb3, Nid2, Pom121, Rpl14, Serpina3g, Stam2, Senp5, Ints15, Tapbpl, Acot7, Aass, Thada, Csf1,
Arih2, 9930111J21Rik1, Dip2b, Alcam, Map3k7, Pdpr, Rgs2, Ptcd1, Metap1d, Sord, Abca8a, Sema6d, Nudt16l1, Ppa2, Odf2l, Snap47, Zfp758, Wiz, Chd2, Tnip1, Ttll7, Abhd13, Ppil4, Mt1, Ttll12,
Sdhaf3, Plk2, Ssu72, Map3k11, Kcnh2, 2300009A05Rik, Ccny, Wdr36, Pdia6, Nrbp1, Gclm, Rftn1, Klhl40, Prkd2, Slc25a1, Alg1, Copz1, Dnajc14, Zmat2, Wbp1l, Map3k5, Ubxn1, Sp2, Agk, Ampd3,
Pbx3, Acss3, Ugt2a3, Glcci1, Zfyve21, Ptpa, Erg28, Zfand3, Atp1b3, Vkorc1, Slc61a1, Tef, Asb6, Lyrm1, Rps11, Slc16a5, Cox5b, Ddo, Oat, Kdr, Selplg, 9930012K11Rik, Ptp4a2, Nbeal2, Rdh7,
Exph5, Pmpcb, Evi5, Strn4, Ap1ar, Mrm3, Adarb1, Zbtb32, Pln, Asah1, Cdh1, Masp1, Cacfd1, Atg2b, Slain2, Stat2, Chd6, Coro1a, Cyp4a10, Carmil2, Ptdss2, Bet1, Elavl1, Gmppa, Naif1,
Pou2f1, Arhgap11a, Rtn4r, Cd3g, Snrk, Itsn1, Dgkz, Nipsnap3b, Rbm25, Lpcat1, Mitf, Cse1l, Dctn6, Ctc1, Tiparp, Xdh, Clptm1, Ankib1, Herpud1, Zfp948, Cdk14, Scyl1, Hnrnpab, Lbh, Pex5,
Zzef1, Tspan31, Ubox5, Adam8, Pdcd7, Plcg2, Phactr2, Rbm12b1, Prickle3, Gspt1, Adgre4, Il1rap, Plxna2, Npas4, Ppp1r15a, Bag5, Stap1, Gcc1, Ccng1, Ly6d, Bri3bp, Aamp, Vps35, Kif1b, Ppp2r5a,
Lcn2, Ampd2, Polb, Cdc20, Adam17, Oasl2, Mtap, Galc, Per1, Fmo1, Atp8a2, Myh7, Pias3, Baz1b, Ipo13, Dpm3, Pcif1, Gpam, Dck, Iah1, Dek, Pspc1, Nudt19, Ptprcap, Zmym3,
Pgk1, Hic1, Nprl2, Zc3h14, Oxct1, Crebrf, Ercc3, Ap4e1, Gpt, Hpx, Tbl1xr1, Slc2a5, Mob4, Plxnb2, Tmem94, Cabin1, Cdca3, Fam131a, Slc2a6, Myo18a, Abcd1, Keg1, Slc25a44, Nup107, Rcn1,
Mettl1, Pnn, Nup37, Gnpda2, Irgm1, Vps54, Rtca, Eftud2, Oip5, Stard10, Ms4a4c, Csrp1, Atp6v0b, Abtb2, Cd274, Cggbp1, Pum2, Fxyd5, Nfkbie, Mccc1, Ctnnd1, Sv2a, Gsap, Slc68a1, Snrnp200,
Pex12, Asl, Nop56, Rbm15, Unc93b1, Prelp, Slc22a7, Tmem267, Hmga1, mt-Nd5, Myo5a, Tlcd4, Cd8a, Tnf, Med25, Rnf40, Fam114a2, Zfp955b, Calu, Cep162, Inpp5d, Psmc3, 4930523C07Rik, Slc25a46, Zfp266,
Ankrd9, Pole2, Tnfaip8l2, Epdr1, Ikbkb, Slfn1, Tm7sf2, Atp8b1, Dennd4c, D16Ertd472e, Ccdc127, Epha7, L3mbtl2, Lnpep, Ankrd23, Bcl10, Xab2, Stard7, Ms4a14, Ndufa9, Pdp2, Sox6, 1700030K09Rik, Afmid, Ints6,
Idh3g, Atp5f1e, Cdk11b, Lad1, Zfp473, Bicc1, Kitl, Jade1, Tmem229b, Arhgap4, Psmd3, Ube3a, Zhx1, Tep1, Pmel, Zkscan3, Ssr2, Kbtbd7, Tmem9b, Smcr8, Rras, Ca5a, Abce1, Asns, Sri,
Mtrex, Pde1b, Hs6st1, Mdh2, Atp9b, Zfp189, Ppp1r2, Letmd1, Des, Ido2, Mkrn1, Prdx3, Anxa7, Gimap4, Cgn, Necab3, Nup58, Sipa1, Slc8b1, Coq10b, Zbtb34, Il23a, Ms4a7, Tfcp2, Tmem38a,
Zbtb26, Rbm38, Tle3, Pdzk1, Tsc22d2, Fcgr1, Ccng2, Scamp1, Cdc42, Gls2, Tmem50b, Cox18, Dtx2, Zcchc4, Nfatc2ip, Thbs1, Irak1, Slc6a12, Mon2, Nckap1, Gna13, Zmiz1, Mlh1, Pm20d2, Kdelr1,
Med15, Slc5a3, Cutal, Zfand6, Ppp1r16b, Onecut2, Mgat2, Septin6, Ttc28, Ctr9, Npas2, Yipf4, Ablim1, Grsf1, Uty, Syncrip, Fmo4, Smarcd3, Auh, Tbc1d17, Mau2, C2cd2, Adamtsl3, Ints4, Ctss,
Psme4, Zbtb43, Abcb1b, Rsl1d1, Insig2, Abhd15, Slirp, Riox1, Brip1, Lrba, Taok1, Scara5, Ccni, Vipr1, Cap1, Il17rd, Rhno1, Kdm6b, Chdh, Slc45a3, Ahcyl2, Sparcl1, Rtn4rl2, Ifrd1, Eppin,
Urgcp, Lhfpl2, Adam9, Ppp6r2, Mapt, Tesk2, Sil1, Cacna1a, Aak1, Dhrs9, Sf3a1, Dysf, Rreb1, Cd37, Blmh, Lrrfip1, Gm20503, Dusp7, Ralbp1, Map2k7, Mia2, Vmp1, Baz2a, Hsp90b1, Pcdhgb2,
Ankrd49, Atf7ip, Akap8, Armc5, Bcl2, Pgm2l1, Metap2, Melk, Tbxas1, Itgb8, Pprc1, Ftcd, Nono, Ift57, Emc8, Aurkaip1, Fcgr3, Cadps2, Cpeb1, Ccm2, Flrt2, Ddx10, Gatd1, Slc22a15, Tmc8,
Macroh2a1, Mup3, Znrd2, Depdc5, Slc35d3, Zdbf2, Usp9x, Gatd3a, Nudt4, C4bp, Cd1d1, Tmem71, Arpp19, Isoc1, Cks2, Raly, Cdh5, Afg2a, Ncstn, Ldb3, Gfi1, Trim7, Acap2, Sfmbt1, Psat1,
Pink1, Polr3g, Hsph1, 9530068E07Rik, Rab40c, Rnf145, Vsir, Sigirr, Tbc1d5, Cln6, Immt, Hdac3, Ptprk, Dop1b, Dapk2, Sqor, Pcm1, Plaa, Pcdhga6, Usp34, Tmem131l, Ado, Arfgap3, Nedd4, Casp3,
Lmo2, Sbno2, Osbpl2, Rab2a, Idua, Ubfd1, Arhgap17, Cyth4, Itm2b, Tex10, Rab21, Ppp2r3a, Trip11, Mlst8, Tnfrsf10b, Cenpf, Gcnt1, Prkaa2, Snrpd3, Bag1, Rragc, Ranbp10, Plekhg5, Rorc, Wdfy3,
Derpc, Mfap3, Cbx2, Lrrc3, Spopl, Tpi1, Polr3d, Slamf6, Lamb2, Sall4, Apobr, Rgcc, Klf9, Synpo2, Kri1, Kcng2, Trim27, Mff, Sh3bgrl3, 3425401B19Rik, Slc6a8, Wdr33, Rnd3, Sncg, Slc38a12,
Mettl6, Capn2, Noct, Lair1, Rnf146, Ces1c, Scp2, Sympk, Cnot2, Emc1, Cnst, Ctnna3, Rbpms, Bcl11b, Mcub, Ptprc, Mark1, Hspa12b, Eprs1, Ttc4, Dusp18, Oplah, Ly6e, Hmox2, Rnf6,
Trnt1, Zfp280c, Copg1, Fubp3, Stim1, Cst7, Cfhr2, A430033K04Rik, Tmem143, Dpf2, Lipo3, Gm21981, Fry, Eif2ak4, Naa10, Tut7, Cemip2, Smpd1, Zfp993, Cops2, Puf60, Sfxn1, Pdhx, Ralgapa1, Klhl42,
Flot2, Nat2, Siah1a, Fbxw7, Fblim1, Slx9, Tm9sf3, Chek1, Wapl, Ankrd13b, Zfp141, Atp1b1, Gja1, Arhgap35, Traf6, Iqschfp, Prkci, Cd28, Cant1, Med10, Rp2, Atad1, Chrm4, Bach2, Cpsf2,
Actr8, Blvrb, Lasp1, Pibf1, Slc25a3, Dph6, Cr1l, Rbm47, Usp20, Ddx46, Onecut1, Ip6k1, Fhip1a, Zscan12, S2bpcox16, Ganab, Clk3, Otud5, Pdp1, Qki, Mif4gd, Rbm10, Crybg1, Rmdn1, Pgp,
Rpl13a, Tbc1d12, Cdk19, Mertk, Ccnc, Spag5, Ubl7, Zfp12, Dapp1, Mcf2l, Gbp5, Ormdl2, Malt1, Pklr, Maged1, Zfp148, Ap3d1, Unc5cl, Tcof1, Mtm1, Atxn7l3, Amt, Map2k4, Slc6a6, B9d1,
Haus2, Usp37, Fance, Nab2, Ccdc126, B2m, Cdin1, C2cd3, Nploc4, Farsa, Sesn3, Fastkd2, Copz2, Smim33, Gpr107, Slc35a1, Pip4p2, Ech1, Vav1, Slc4a7, Ift172, Fnbp1l, Camsap2, Cops7a, Usp14,
Anxa6, Abcc1, Dync2i2, Adam10, Ncapd3, Dock9, Egln2, Ankrd37, Pan3, Usp25, Mob1a, Pfn1, Focad, Ncapg2, Fbxo21, Mkrn3, Wdr70, Pogk, Irf4, Acads, Dop1a, Knop1, Map4k3, Samd10, Rapgef6,
Fam53c, Bcl7a, Cpd, Sdcbp, Tmem161b, Nat8f5, Kmt5c, Pop1, Klhl2, Bend3, Fbxl20, C1d, Mrpl35, Kmt2a, Tmem214, Snx1, Gcgr, Per3, Akr1c20, Ell2, Rnf214, Atxn7l3b, Alg14, Cav1, Rev1,
Pask, Exoc4, Nup155, Usp5, Zfp622, Wdr6, Gm35315, Setd4, Bak1, Ddx11, Prmt7, Atad3a, Sec24a, Tnrc6c, Gpatch2, Cenpo, Cryab, Aldh18a1, Vamp3, Elapor2, Rhoc, Tgs1, Plg, Hbegf, Nr5a2,
Ywhah, Siglec1, Usp46, Reps1, Cmtr2, Dnajc27, S100a13, Bckdk, Mrpl44, Smu1, Myh9, Smyd4, Hmgcr, Apex1, Sucnr1, Ikzf1, Yif1b, Rbm14, Slc44a1, Zfp346, Ifitm6, Ccl9, Mtus1, Usp54, Cracr2a,
Eea1, Pals1, Acaca, Hsd11b1, Enpp4, Vps13b, Fbxl14, Pip5k1a, Pum1, Cox5b-ps, Cmtr1, Taf6, Clk1, Wdsub1, Bacc1, Zfp281, Tmem165, Tmem62, Dok4, Adora2a, Adora1, Me2, Abcd4, Pja2, Tank,
Smpd4, Malsu1, Plekha2, Ccnh, Ptprb, Yeats2, Cdc37l1, Psmb10, Hipk1, Ift80, B3gnt2, Kdm5c, Rela, Trabd, Popdc1, Furin, Sik3, Rab37, Kmt2c, Snrnp40, Lamtor4, Mmp14, Ifi208, Snx25, Hsf1,
Terf2, Grpel1, H6pd, Ehbp1, Cped1, Yes1, Bcat2, Bccip, Hook3, Rilpl1, Dusp22, Chd9, Zdhhc18, Alkbh8, Prkcq, Cars1, Copb1, Phf20, Pfdn5, Cep350, Sdf2, Ptdss1, Gata2, Ndufv1, Kif24,
Pabpc4l, Atg4b, Pex26, Pclaf, Cisd2, Lmnb1, Zmym5, Yy1, Ankrd52, Cx3cr1, Akap11, Dpysl2, Adss2, Wfs1, Mospd1, Ttc3, Ube2k, Tpra1, Tmem38b, Ube2d2a, Psmd6, Iws1, Rec8, Dnajc13, Itfg1,
Pgrmc2, Trip4, Ist1, Dym, Pglyrp2, Scap, Fbxo3, Ppara, Clns1a, Piga, Rpl32, Satb1, Utp6, 4930579G24Rik, Dnajb9, Nhlrc2, Chp1, Ppfia1, Nars2, Pzp2, P2rx4, Pfkl, Dusp11, Zmym1, Mtmr14,
Ube2w, Fcgr4, Pik3c3, Tm9sf1, Stab1, Socs6, Il21r, Trappc4, Plag1, Ireb2, Cdc73, Dstyk, Mynn, Osbp, Metrnl, Ccar2, Hspa2, Prkar2a, Agpat3, Nt5dc2, Myof, Fpgs, Cask, Pigu, Ppp2r1b,
Tnfaip3, Lhfpl6, Arid3b, Usp28, Dock11, Ahsa1, Arl3, Mrpl37, Tnfrsf13b, Susd3, Cep68, Faf2, Ppp1r10, Naa40, Lamp1, Rpusd3, Smarca2, Trim6, Sertad3, Mthfd1l, Rnmt, Tbc1d30, Art3, Ggnbp2, Neil3,
Ubxn4, Zfp738, Cmip, Cxadr, Lima1, Zfp280b, Isca2, Elovl1, Alg11, Ambp, Rcn2, Metap1, Gimap8, Serpind1, Rrp36, Smim15, Terf1, Ythdc1, Slc12a6, Ccdc86, Smchd1, Ndst3, Cmtm4, Tfdp1, Zfp664,
Mettl21a, Pias2, Nuak2, Abcb7, Zfp629, Actg2, Hdac7, Lrrc28, Grem2, Fdx1, Dennd2b, Foxj3, Nhp2, Mlxipl, Map2k3, Zc3h12a, Lgals1, Etnk2, Socs4, Snx17, Pigx, Atl3, Ubap1, Fn1, Mob3c,
Bzw2, Tnpo3, Fam32a, Tjp2, Ing5, Trir, Rpusd2, Hsd17b11, Arpc2, Sec24c, Cfh, Mtmr7, Tmem147, Zfyve16, Baz1a, Fbxo6, Rnf13, Ap2b1, Lyn, Stk26, Vcpip1, Fam107b, Rel, Elmo1, Fah,
Nr1h4, Bmp4, Aqp8, Zdhhc3, Copa, Ilrun, Ddc, Kmo, Cd200, Limd2, Pars2, Cklf, Vps8, Commd8, Plau, Exoc7, Acaa2, Cavin1, Eif5a2, Lancl1, Arl2, Chchd7, Cap2, Calm1, Slco1b2,
Rlim, 1110002E22Rik, Mien1, Cd247, Rbbp4, Iqgap3, Nup88, Tdrd7, Eif4e, Dot1l, Cipc, Dazap2, Pcdhga2, Epas1, Kcnq1, Pelp1, Kat14, Cfap300, Hk2, 6430548M08Rik, Lurap1l, Igsf3, Psmb8, Gse1, Ccnb1,
Mup17, Rnf152, Amacr, Atosb, Csnk2a2, Mapk6, Manea, Klhl24, Mat2b, Actb, Crot, Nol9, Il18bp, Pidd1, Rabgef1, Ggt5, Mettl8, Arhgef9, Gripap1, Mcc, Sbk1, Mfhas1, Cwc15, Eml3, Impa1,
Vwce, Trip13, Snrnp70, Slc20a1, Champ1, Anapc5, Amz2, Gpaa1, Gstm1, Fundc2, Arhgap12, Phip, Mroh8, Ldb2, Pld4, Xpo1, Malrd1, Edrf1, Pcnt, Dnm2, Vapb, Apmap, Pirb, Tmc7, Plcb4,
Farp2, Nfx1, C6, Lsm8, Suclg2, Ptch1, Itgb1, Prkca, Agxt, Cyrib, Scn9a, Bnip1, Slc23a2, Psmb7, Gpi1, H2-D1, Slc35a2, Miga2, Ctnnd2, Pla2g12b, Frmd6, Sharpin, S100pbp, Crim1, Mthfd1,
Clk4, Met, Sptssa, Cebpb, Mlycd, Arhgap29, Zc3h10, Kmt2e, Scaper, Nfix, Txndc12, Tacc1, Cttnbp2nl, Zfp597, Ltbp4, Calcrl, Fignl2, Atf6, Ppp3r1, Mnt, Mug1, Slc16a1, Paqr7, Sorbs2, Eif1a,
Ranbp9, Xpo4, B4galt6, Prpf18, Topbp1, Serpina3m, Sec23ip, Ttc5, Fyn, Gmfb, Arhgap24, Insig1, Gask1a, Tnrc6b, Dnaaf5, Zfp646, Nnt, Csnk1a1, Ppm1k, Ccnl1, Marveld1, Slamf1, Ncor2, Slc15a3, Atg5,
Tial1, Stk24, Shld1, Xpnpep1, Neb, B4galt7, Gdi2, Aip, Klf8, Il2rb, Aldh6a1, Gprc5c, Cdk17, Hrc, Msl2, H3c7, Sntb2, Arhgap45, Tnfrsf9, Snhg4, Smarcc2, Casp2, Rtkn, Wipf3, Phactr4,
Stox2, Cep95, Cotl1, Rnf216, Ptgr2, Stmp1, Gramd4, Agfg2, Sall2, Chmp4b, Hilpda, Atg4c, Prpf4b, Tcn2, Nifk, Opn4, Chtf18, Fat3, Gpr65, Top3b, Ccne2, Abca7, Stard3nl, Tm4sf1, Ldlrap1,
Cyp2d9, Parg, Hgfac, Gxylt1, Ctsf, Homer1, Ccr4, Tjp1, Cpeb4, Ddr2, Eif3l, Ahnak, Txndc16, Fbn1, Zfp710, Iftap, Fcer2a, Garin3, Cul4a, Tfdp2, Man1a, Tgfbr1, Ralgps2, Lgals9, Uba6,
Fxyd1, Slc17a2, Tbck, Rab3a, Clcn7, Tecrl, Atf7, Runx2, Ms4a6b, Baz2b, Cd47, C4b, Sdhd, Tmem192, Lynx1, Casd1, Frrs1, Rplp2-ps1, Ndufs7, Ago4, Nectin4, Anxa4, Ctnnal1, Ncor1, Csrnp2,
Gstt1, Vav2, Shcbp1, Utp20, Acy3, Hjurp, Ola1, Mctp2, Clip1, Scd2, Tmem201, B4gat1, Apip, Msh6, Zfp715, Sh2d2a, Gadd45a, Kat5, Chchd2, Tspan6, Nxpe2, Tnfaip1, Parn, Ube3c, St3gal5,
Jmjd1c, Ubald1, Slc25a40, Gpatch8, Akna, Frs2, Zfp729b, Ssrp1, Slco2b1, Mrpl14, Abhd4, Gtf2h5, Inpp5e, Nrap, Aprt, Apaf1, Rdm1, Egfr, Gaa, Ggta1, Imp4, Serpinb9, Casp4, Tesc, Tlr12,
Ptchd1, Smc3, Rigi, Entpd8, Ccnj, Slc46a3, Strap, Pacs1, Fcna, Colgalt1, Elp2, Lypla2, Lysmd3, Slc7a5, Spire1, Cnot6l, Pnp, Apoa1, Glo1, Cnot6, Hrg, Saa4, Slc12a4, Cdv3, Lrp6,
Akr1c18, Trmt5, Skil, Lgr4, Camk2d, Art4, Ddi2, Cdca5, Zfp655, Celf2, Ccs, Arf1, Itm2c, Ogfod1, Bmal1, Pck2, Hmgcl, Prdm15, Socs7, Utp3, Epor, Cyp2e1, Atf3, Mars1, Trim56,
Hamp, Agpat5, Uvrag, Mccc2, Wdr45b, Cd151, Tcf7l1, Ccdc93, Pcdhga5, Vmac, N4bp2l1, Eif3c, Ccdc69, Ninj1, Rpe, Eif4g1, Adi1, Irf3, Polr2i, Fam20a, Scaf8, Tcirg1, Cyp51, Trp53bp1, Cep135,
Naa80, Nfatc2, Lypla1, Calcoco1, Rragd, Stx7, Kdm3b, Luzp1, Senp7, Ccdc97, Selenbp1, Papola, Tmem168, Ttyh3, Ccr8, Hdac6, Ak2, Exoc3l, Mettl4, Zfp74, Actr3, Zdhhc13, Cyp2s1, Tmem167, Klf10,
Daam1, Luc7l2, Nans, 0610030E20Rik, Gtf3c2, Mib2, Sav1, Dhrs7b, Eya3, Wsb2, Usp7, Tmem39a, Zxdc, Llgl1, Nexn, Taldo1, Hmbs, Hnrnpd, Brca2, Fzd7, Dhx32, Itpkb, Slc25a16, Ube2f, Dhcr24,
Septin1, Klhdc10, Zfp955a, Aasdhppt, Acadl, Elovl5, Zeb2, Yars1, Tle4, Cnot10, P2ry6, Fem1b, Trim72, Tmtc4, Inpp5a, Vstm5, Akap12, Gtpbp10, Adnp2, Psap, Sppl2b, Galnt4, Stim2, Ak3, Ptrh2,
Arel1, Pkd2, Rab11fip2, Gdf11, Cd83, Tbx21, Atp5f1b, Kalrn, Pctp, Tomm20, Ugt3a1, Diaph3, Ccr7, Pigr, Hpf1, Kpna2, Urod, Ccdc174, Zmpste24, Nod1, F5, Cep85, Tubb5, Proser1, Timm21,
Ethe1, Bach1, Swt1, Them6, Chchd2l2, Cep44, Cyc1, Capns1, Rtf1, Camta2, Stx16, Pou2f2, Spp1, Tshz1, Vps41, Dcaf6, Zfp260, Mogs, Vipas39, Kdm7a, Golga3, Pacs2, Fhod3, Ciapin1, Fgfbp1,
Aacs, Cgnl1, Samd5, Rspry1, Trappc11, Tmem42, Mllt3, Cd82, Rapgef1, Dnajc16, Mycbp2, Syne1, Klf2, Utp11, Cd44, Pter, Cps1, Gzmb, Orc5, Gpatch2l, Ccdc85b, Knstrn, Nr3c1, Gck, Cgas,
Exoc3, Smc6, Tmem43, Rlf, Itpr2, Pcnx1, Tpr, Aplp2, St8sia4, Rbbp5, Mapda, Rcl1, Mrpl33, Pomgnt2, Agpat1, Prpf3, Ier5, Ltbp3, Rnf111, Hyou1, Sat1, Eppk1, Cfap418, Arhgap20, Echs1,
Rnf103, Sephs2, Tbc1d1, Ankrd11, Slk, Nsun5, Dcun1d3, Corin, Rassf3, Nceh1, Arpc4, Ss18l1, Guk1, Nae1, Rps5, Vdac1, Rbm5, Cpne1, Abhd12, Nek2, Shb, Gm49510, Phf13, Ppp1cb, Inmt,
Ctu1, Arfgef1, Snx5, Slain1, Arhgef7, Tomm6, Ypel3, Uba1, Zdhhc9, Egfl7, Il17ra, Ncln, Cyth1, Zscan29, Eif3b, Csnk2a1-ps3, Sh3gl1, Pan2, Tmem156, Slx4, Ptger4, Eif2s2, Acp6, Usp42, Pigt,
Pcx, Necap1, Bcl7c, Tkt, Npc2, Eif2b3, Stat5b, Gm28042, Firrm, Marchf9, C8g, Med1, Nopchap1, Poldip2, Stat6, Acsl1, Atp6v1f, Dld, Ptpn4, Hpn, Plin4, Lrrc14b, Dpf1, Gabarapl1, Apom,
Nkg7, Gna11, Cds2, Lrch1, Stk11, Mapk1ip1l, Ier2, Fzd5, Ptpn9, Tceal9, Ppp2r1a, Patz1, Nxpe3, Gm20518, Hgd, Thnsl2, Snrpb, Tnfaip2, Gltpd2, Kdm1a, Chmp1b2, Lmod2, Edc3, Trim44, Entrep3,
Tceanc, Endou, Comt, Gnb5, Zfp319, Sertad2, Trim34a, Cpt1b, Rell1, Lbr, Atp11a, Ric8b, Ints12, P2ry10b, Creb5, Sema7a, Pkd1, Arih1, Zfp51, Iba57, Mtf1, Atxn2, Foxn3, Pepd, Ik,
Gid8, Angptl3, Ifitm2, Cpt2, Fyttd1, Niban2, Ccdc71, Eme1, Epg5, Fbxl5, Dnph1, Chmp3, Ackr3, mt-Nd4, Tlnrd1, 2310002L09Rik, Tcp11l2, Lamtor5, Scrib, Cep104, Elovl6, Gpr146, Mat1a, Ptpn7, Eif4e2,
Mms22l, Kctd12, Rap2b, Snx18, Gpd2, Gm50388, Zmiz2, Wnk3, Gm50253, Pmp22, Slc7a6, Adm, Abl2, Ints6l, Klhl3, Elf4, Rsbn1l, Ptp4a3, Dhrs11, Gps2, Azi2, Pex6, Ppt1, Pard6b, Vps4b,
Thap7, Irak4, Myh11, Glrx3, Gdpgp1, Esam, Fbrs, Ifng, Epc2, Pithd1, Scn5a, Ccnk, Rer1, Sdr42e1, Mapre2, Sec24b, Lif, Rhoh, Ptges3l, Myorg, Lin37, Anpep, Asph, Gnb1, Tsn,
Cadm1, Rhebl1, Fermt2, Abcd3, Tmem179b, Icmt, Srr, Churc1, Pold3, P2ry2, Rpl27a, Klf6, Acox1, Bbs9, Panx1, Inpp5k, Atad2b, Tlr13, Smpdl3a, Nsun3, Hbb-bs, Gm28635, Kmt5a, Cplane1, Ddx42,
Mcm7, Sesn1, Foxj2, Ppard, Rock2, Rab33b, B9d2, Sgms1, Rab31, Hmg20a, Tpcn1, Coq10a, Bri3, Invs, Phf12, Nrros, Myocd, Rcbtb1, Stag1, Nol4l, Iqcb1, Szt2, Pla1a, Swap70, Psmc6,
Crip2, Casc3, Rara, Vamp4, Sdhaf1, Lancl2, Cdk18, Nemf, Fitm2, Rprd1b, Mtarc1, Brcc3, Znrf2, Rab11fip5, Spen, Rhbdd2, Eif4enif1, Vars2, Slc29a1, Dync2h1, Kifbp, Meaf6, Spsb3, Bcl2l11, Bcas2,
Serpina1d, Parp9, Enpp1, Rnf7l, 6030458C11Rik, Asah2, Huwe1, Irf2bpl, Gm21972, AI182371, Rora, Pstpip2, Poc1b, Ppp1r3d, Anapc4, Eif4e3, Rnf169, Ifngr2, Dusp12, Bsg, Pcbp4, Aldoc, Prr14, Ptar1, Samd4b,
Asgr1, Supt20, Obi1, Myb, Eci2, Cep97, Tex30, Sft2d2, Steap4, Mrpl12, Samtor, Sell, Cyp2c68, Rin2, Ep400, Lipa, Dgcr8, Zfp52, Chtop, Hnrnph1, Plekha6, Tnfrsf12a, Stat1, Ckm, Fgf2,
Zbed6, Prelid3b, Mcm2, Rbbp9, Flnc, Nhlrc3, Wdr44, Arhgef17, Rgs9bp, Sbf1, 6430571L13Rik, Pik3r5, Pwwp2a, Slc26a1, Gmpr, Igfbp5, Padi3, Tm2d2, Gatad2b, Adrb3, Tspan9, Sgk1, Mboat2, Ttpa, Psma7,
Gm56450, Cul3, Atg14, Pfas, Arhgdia, Parp6, Pim3, Taok2, Erg, Sae1, Nfu1, Gls, Prpf40a, Rfx1, Dnmt1, Gfer, Mocos, Rgl1, Casp6, Cdca2, Alg3, Miga1, Fetub, Gstm7, Hdhd2,
Ctnna1, Ensa, Ncaph, Scfd1, Gckr, Glud1, Hbs1l, Pcdhgb7, Anln, Gnb4, Rpl7a, Foxred1, Slc31a1, Kif5b, Mast2, Ltap1, L1cam, Bmi1, H4c16, Smarcb1, Prpf31, Tchp, Kdm3a, Wdr47, Tbce,
D630039A03Rik, C330018D20Rik, Poldip3, Vasp, Pitpnm2, Gabpa, Optn, Sf1, Rnf34, Abhd17a, Man1a2, Als2, Eif5, Sdha, Herc4, Txndc9, Atp5f1d, Eogt, Snx10, Arhgap18, Iigp1c, Gigyf2, Tmem127, C1galt1c1, Gprin3,
Rab23, Ndel1, Fbxw4, Chml, Mad1l1, Pabpc1, Cyb5a, Rbm24, Sirt3, Lss, Trp53inp1, Ythdc2, Ndst2, Wdr5, Cnn3, Lrrc4c, Zfp521, Mief1, Ndufaf1, Btbd19, Rbm18, Ark2n, Cep126, Mttp, Rnf11,
Mga, Tsnax, Adnp, Treml4, Gbp4, Akap6, Srsf4, Sh3rf1, Cfap97, Tubgcp2, Plin5, Tprn, Gjb2, Aldh1l1, Dennd5a, Pdgfb, Zfp618, Mex3c, Rgp1, Zfp579, Irgm2, Ghitm, Tcf7, Add1, Wdr1,
Dap, Ptges3, Dicer1, Pik3cg, E2f7, Zcchc14, Hnf4a, Sec61a1, Msh2, Tmem65, Map3k20, Npr2, Tlr7, Klf4, Med6, B3galt1, Lonp2, Rbm48, Crebbp, Vav3, Tlk1, Eif3d, Fosl2, Gpt2, Apln,
Wsb1, Mad2l1, Acox3, Ccdc186, Yme1l1, Gstt2, Vps39, Tada2a, Naa60, Emp3, Spin4, Sypl1, Hmbox1, Gramd1c, Phlpp1, Aopep, Eif4ebp1, Mafb, St6gal1, Dpp9, Uck2, Ubr1, Zfp592, Shc1, Dgkd,
Rasgrp3, Prcc, Dnm1l, Wdr11, Srxn1, D430019H16Rik, Hibch, Pcdhga7, Prmt6, Nsg2, Etv6, L3mbtl3, Ubap2, Wwp1, Mysm1, Hccs, Plin3, Zfp770, Wdr91, Derl1, Pcdhga1, Tra2a, Rpn2, Isg20l2, Ankrd13a,
Gm42957, Smc5, Tfg, Ucp2, Klhl30, Id2, Lrrc8b, Ldb1, Rp9, Ccdc80, Crtap, Cyp2c37, Hnrnpa3, Cinp, Ndufb9, Gnmt, Map3k3, Tigd2, Thrsp, Nlk, Nme6, Rrm1, Zbtb39, Capn7, Agmo,
Prepl, Slc10a6, 2510039O18Rik, Drg2, Gata1, Cdc42ep5, Rpn1, Srf, Mrpl17, Zfand5, Fam120c, Homer2, Slc72a1, Smap1, 1810055G02Rik, Ascc2, Dcun1d4, Fbxw8, Zfp951, Abcc2, Adap2, Adam1a, Zfp866, Nol11, Cox6b1,
Nup188, Dock7, Zbtb18, Golga7, Prr14l, Prkch, Jpt2, Plxna3, Acss2, Gnl3, Pkn1, Fnbp1, Lamc1, Fv1, Dido1, Eif4a3, Ppp2r5e, Parp4, Ap1s2, Zbtb20, Arhgap42, Tor4a, Adrm1, Tst, Scarb2,
AU022252, Sgpl1, Entpd1, Hectd2, Nfkbia, Bckdha, Pitrm1, Rasgrp1, Pcca, Parp14, Wdhd1, Map3k1, Galnt2, Hdlbp, Serpina10, Tti1, Gnpda1, Capzb, Hnf1a, Ndufa3, Mrpl45, Ccar1, Ikbke, Fmn1, Top2a,
Cldnd1, Mtus2, Wipi1, Riok1, Hexa, Cttnbp2, Ppp1r3b, Rdh10, Oaf, Hao1, Letm1, Tbx3, Nbeal1, Syk, Mapk8, Ttc14, Atp5mj, Opa1, Thoc7, Osbpl1a, H2-DMa, Slc17a6, Fam171a1, Rarg, Get1,
Zfp654, Il6st, Nxf1, Zc3h18, R3hdm1, Ppp3cb, Abhd14b, Mrgbp, Nrip1, Dnaja3, Ppp4r3b, Naa15, Mtx1, Cebpz, Kctd21, Dars1, Grap2, Fos, Marcksl1, Jph2, Slu7, Rpa1, Zfp292, Tln2, Mrpl3,
Ube2z, Dusp10, Tmem205, Stbd1, Tet2, Chac2, Slc25a39, Mcm10, Grb7, Tnks2, Rgs3, Pygl, Med7, Thoc1, Mipep, Ap1b1, Snx14, Exoc1, Clic4, Haus6, Ube2g2, Acadvl, Rbm39, Echdc1, Rbbp6,
Thap2, Hspa4l, Epm2aip1, Wdr13, Ddhd1, Ap2a2, Sh3kbp1, Ergic2, Ccnd1, Prkaca, Mrps7, Chsy1, Epn1, Zwint, Gabpb1, Bahd1, Aco1, Ppp6r1, Bloc1s6, Cyp2c29, Aldh7a1, Col5a2, Zfp146, Phf20l1, Rabgap1,
Stat5a, Arf4, Apof, Zfp329, Ifi35, Coq4, Map4k2, Myg1, Mtmr10, Chuk, Zcchc8, Hpgd, Sema4c, Fasn, C9, Slc26a2, Aatk, Cpped1, AI467606, Limch1, Trio, Amd1, Adprh, Steap2, Cep20,
Mxi1, Reep6, Pkdcc, Calr, Otud7b, Heca, Mcfd2, Usp1, Poc5, Sh3pxd2b, Fgl2, Tmem67, Mecp2, Sh2b1, Gys1, Jagn1, Gtf3c1, Thbd, Ssh2, Agl, Zfp180, Bsdc1, Mbip, Tubg1, Eif3k,
Hal, As3mt, Pip5k1b, Raet1d, Pi4k2b, 2310022A10Rik, Mrpl47, Fra10ac1, Pkm, Vps52, Pip4k2a, Abraxas2, Pam, Vcan, Reln, Cast, Agt, Zbtb16, Ttl, Tbx20, Hikeshi, Gpalpp1, G3bp1, Vsig4, Dlat
